Y chromosome loop
Drosophila melanogaster, Alliance of Genome Resources curated wild-type expression

Loop in the Y chromosome in the nucleus of primary spermatocytes. Y loops are caused by the transcription of male fertility factors present on the Y chromosome.

Identifier: FBbt:00004940
Parent terms: is a cell component; is a male-specific anatomical entity; part of spermatocyte

Genes expressed here (10):
- His3: (spermatogenesis, protein expression) PMID:9362542; (adult stage, protein expression) PMID:9362542
- His3.3A (Histone H3.3A): (adult stage, protein expression) PMID:9362542; (spermatogenesis, protein expression) PMID:9362542
- His3.3B (Histone H3.3B): (spermatogenesis, protein expression) PMID:9362542; (adult stage, protein expression) PMID:9362542
- Hrb98DE (Heterogeneous nuclear ribonucleoprotein at 98DE): (spermatogenesis, in situ reporter) PMID:25294943
- mbl (muscleblind): (spermatogenesis, in situ reporter) PMID:25294943
- nonA (no on or off transient A): (spermatogenesis, in situ reporter) PMID:25294943
- ps (pasilla): (spermatogenesis, in situ reporter) PMID:25294943
- sm (smooth): (spermatogenesis, in situ reporter) PMID:25294943
- sqd (squid): (spermatogenesis, in situ reporter) PMID:25294943
- ZAP3 (ZAP3): (spermatogenesis, in situ reporter) PMID:25294943
